Gene list: intrinsic apoptotic signaling pathway (GO:0097193)
Species: Caenorhabditis elegans
Database: WormEnrichr library GO Biological Process 2018
Set type: genes annotated to a Gene Ontology biological process

Genes (9):
gen-1, hus-1, sir-2.1, tank-1, Y39B6A.34, prmt-5, msh-6, mrt-2, ced-9
